# Caffeine

Organism: Homo sapiens
Source: Enrichr library IDG Drug Targets 2022
Set type: protein targets of a drug or compound
Resource: https://drugcentral.org/

Genes (9):
ADORA2A, KCNH2, ADORA2B, GDA, ADORA1, ACHE, PIK3CD, PYGM, ADORA3
